microRNA: mmu-miR-12205-5p
Species: Mus musculus
Database: DIANA-TarBase v9

Targets supported by HITS-CLIP (5):
Chd7, Herpud1, Arhgef3, Topors, F2rl2
